Transcription factor: ZFP14 (ZFP14 zinc finger protein)
Species: Homo sapiens
Database: ChEA3 tissue library, heart
Content: genes co-expressed with the factor in samples of this tissue

Co-expressed genes (300):
ZNF250, ZNF426, TUT4, ZNF431, PDS5B, CEP43, ZFP82, ZBTB10, ZNF451, LTN1, SPICE1, MRPL42, PTBP2, CNTRL, ATAD2B, DENND4C, CEP44, CEP290, CEP192, ANGEL2, ZNF782, RLF, RSBN1, ZNF510, KLF12,
ZNF418, TRAPPC8, FAM135A, CENPC, N4BP2, U2SURP, CEP350, USP45, ZNF235, HACE1, MYO9A, MLH3, ATF7IP, PAN3, ZNF254, MPHOSPH9, MAGI3, TBC1D31, ZNF780A, IKZF2, RAPGEF6, ZNF644, CNTLN, MKLN1, SMAD2,
CDKAL1, CEP70, PIK3C3, ZNF234, ICE2, HFM1, ZNF570, SP4, TBC1D32, ZFYVE16, BDP1, SLF1, NEMP2, ZNF562, ZNF33B, MAP4K3, NAA16, ZNF776, UBN2, CSRNP3, SENP7, MYNN, ZNF678, RBM26, TTC21B,
TDRD3, ZNF594, UBR5, ZRANB3, ATM, STAG1, SMAD5, CHD6, BLTP1, TASOR, ANKRD26, PMS1, WDFY3, ZNF138, ZNF141, ZNF557, ZNF107, UBR1, STRN3, PCM1, ZNF559, MAP3K2, MIER3, GPRASP3, MAP3K4,
SCAF11, BIRC6, ZNF285, RTTN, RUFY2, EMSY, ATRX, LRP6, DOP1A, DCLRE1C, TPP2, ANKAR, CCDC88A, AGO3, SPEF2, ESCO1, JMJD1C, ZBTB8A, TRPM7, OXNAD1, GPALPP1, SETX, KMT5B, ZNF354C, FAM76B,
SCAF8, SLC60A2, ZNF226, RAPGEF2, ZNF568, ZNF268, ZNF527, PLXNC1, LEMD3, LIFR, THOC1, PTAR1, HEATR5B, SPG11, ZNF700, CEP162, MAPK8, ZNF233, AGO4, SOS1, ADGRL3, ZNF551, PLCB1, ARFGEF1, CTD-2192J16.17,
ZFX, DDX6, ZNF726, INTS8, CCNT2, MBD5, MED17, LATS1, TBC1D5, RANBP2, ZNF445, ERCC6L2, MSH3, KRABD5, ZNF33A, ZNF197, SLC10A7, GTF3C3, SYDE2, MIOS, ZFP1, ARID2, HECTD2, ELF2, SPATA7,
UBXN7, ZNF780B, SMC6, PAPOLG, THUMPD1, FSD1L, MIB1, HLTF, ZNF45, ZNF721, GPATCH2, MIS18BP1, PIBF1, ZNF737, SWT1, ZNF221, ZNF595, PANK3, CRYBG3, PUS10, TCEANC, ZNF606, KIN, GTPBP10, ZNF91,
ZFAND4, DLG2, AASDH, PPWD1, ZMYM1, GON4L, ZNF101, UBR2, TPR, TAF2, ZNF461, CHD9, N4BP2L2, ZNF420, MTPAP, MCM9, REV3L, ZNF714, FNIP1, VPS54, SF3B1, BMPR1A, ARHGAP5, MRE11, GDAP2,
PHC3, ALS2, QSER1, TUBGCP5, ZBTB44, INTS2, NIPBL, ZNF429, XRCC2, BTBD7, ZKSCAN3, MORC3, ZNF844, ZNF483, ZNF480, DZIP3, SPATA6, NPHP3, ZNF326, ZNF708, TFDP2, CNKSR3, ZDHHC15, NBAS, LNPEP,
STK3, RANBP17, B3GALNT2, ZNF791, RNGTT, PYGO1, GPSM2, RFTN2, ZNF654, CNOT6, ADGRB3, ZNF430, ZNF518B, DMTF1, ZNF283, TFAM, ZNF793, ZNF850, RICTOR, TOP2B, NCBP1, GEMIN5, APC, GPBP1, SNX13,
ZNF12, PHIP, EEIG2, LIN54, ZNF333, ASB3, PRPF39, ZSCAN30, ZNF788P, CHM, THUMPD2, CRNKL1, SMARCAD1, TBL1XR1, HECTD1, NUP160, DGKH, RFX3, CEP112, ZNF99, PKN2, ZBTB8B, BCLAF1, USP34, PTPRG
